Organism: Homo sapiens
Source: Enrichr library Metabolomics Workbench Metabolites 2022
Set type: enzymes and proteins linked to a metabolite
Resource: https://www.metabolomicsworkbench.org/

Genes (27):
- LPIN1 (lipin 1)
- DGKK (diacylglycerol kinase kappa)
- LPIN2 (lipin 2)
- DGKI (diacylglycerol kinase iota)
- AGPAT3 (1-acylglycerol-3-phosphate O-acyltransferase 3)
- AGPAT4 (1-acylglycerol-3-phosphate O-acyltransferase 4)
- AGPAT2 (1-acylglycerol-3-phosphate O-acyltransferase 2)
- CDS2 (CDP-diacylglycerol synthase 2)
- PLD2 (phospholipase D2)
- DGKB (diacylglycerol kinase beta)
- DGKZ (diacylglycerol kinase zeta)
- CDS1 (CDP-diacylglycerol synthase 1)
- DGKD (diacylglycerol kinase delta)
- LPIN3 (lipin 3)
- PLD3 (phospholipase D family member 3)
- AGPAT1 (1-acylglycerol-3-phosphate O-acyltransferase 1)
- PLD4 (phospholipase D family member 4)
- DGKA (diacylglycerol kinase alpha)
- LCLAT1 (lysocardiolipin acyltransferase 1)
- DGKG (diacylglycerol kinase gamma)
- PLD1 (phospholipase D1)
- MBOAT1 (membrane bound glycerophospholipid O-acyltransferase 1)
- MBOAT2 (membrane bound glycerophospholipid O-acyltransferase 2)
- AGPAT5 (1-acylglycerol-3-phosphate O-acyltransferase 5)
- DGKQ (diacylglycerol kinase theta)
- DGKE (diacylglycerol kinase epsilon)
- DGKH (diacylglycerol kinase eta)

Set: Phosphatidate
